Compound: N-hydroxysulfamide
Species: Homo sapiens
Database: DSigDB
Evidence: Therapeutic Target Database

Inhibitor (4):
- CA2 (carbonic anhydrase 2)
- CA9 (carbonic anhydrase 9)
- CA12 (carbonic anhydrase 12)
- CA1 (carbonic anhydrase 1)
